Organism: Homo sapiens
Source: Harmonizome dataset DisGeNET Gene-Disease Associations
Set type: disease
Association: gene-disease associations curated from genetic association studies
Measurement: genetic association by data aggregation from genome-wide association and other genetic association studies

Genes (11):
- CSF3 (colony stimulating factor 3)
- DMD (dystrophin)
- HMGA1 (high mobility group AT-hook 1)
- NR4A3 (nuclear receptor subfamily 4 group A member 3)
- NUTM2B (NUT family member 2B)
- PDGFRA (platelet derived growth factor receptor alpha)
- PGR (progesterone receptor)
- PLAG1 (PLAG1 zinc finger)
- PTGS2 (prostaglandin-endoperoxide synthase 2)
- USP18 (ubiquitin specific peptidase 18)
- YWHAE (tyrosine 3-monooxygenase/tryptophan 5-monooxygenase activation protein epsilon)

Set: Leiomyosarcoma, Epithelioid
Link: https://www.disgenet.org/browser/0/1/0/C0205815
